# HMGN3 (part 1 of 4)

Organism: Homo sapiens
Source: Harmonizome dataset ENCODE Transcription Factor Targets
Set type: transcription factor
Association: target gene-transcription factor associations by binding of transcription factor near transcription start site of gene
Measurement: transcription factor DNA-binding by ChIP-seq

high mobility group nucleosomal binding domain 3. Thyroid hormone receptors are hormone-dependent transcription factors that regulate expression of a variety of specific target genes. The protein encoded by this gene binds thyroid hormone receptor beta, but only in the presence of thyroid hormone. The encoded protein, a member of the HMGN protein family, is thought to reduce the compactness of the chromatin fiber in nucleosomes, thereby enhancing transcription from chromatin templates. Alternatively spliced transcript variants encoding different isoforms have been found for this gene. [provided by RefSeq, Jan 2011] (NCBI Entrez Gene Database, 9324)

Genes (10899):
AAAS, AACS, AAGAB, AAK1, AAMDC, AAMP, AANAT, AAR2, AARD, AARS1, AARS2, AARSD1, AASDH, AASDHPPT, AATF, ABAT, ABCA1, ABCA11P, ABCA15P, ABCA17P, ABCA2, ABCA3, ABCA5, ABCA7, ABCB10,
ABCB6, ABCB8, ABCB9, ABCC1, ABCC10, ABCC13, ABCC4, ABCC5, ABCD1, ABCD3, ABCD4, ABCE1, ABCF2, ABCF3, ABCG2, ABCG4, ABCG5, ABCG8, ABHD1, ABHD10, ABHD11, ABHD12, ABHD13, ABHD14A, ABHD14A-ACY1,
ABHD14B, ABHD15, ABHD16B, ABHD17A, ABHD17B, ABHD17C, ABHD18, ABHD2, ABHD3, ABHD4, ABHD5, ABHD6, ABHD8, ABI1, ABI2, ABITRAM, ABL1, ABL2, ABLIM2, ABLIM3, ABO, ABR, ABRAXAS1, ABRAXAS2, ABT1,
ABTB1, ABTB2, ABTB3, ACAA1, ACAA2, ACACA, ACAD10, ACAD11, ACAD8, ACAD9, ACADL, ACADM, ACADS, ACADSB, ACADVL, ACAP1, ACAP2, ACAP3, ACAT1, ACAT2, ACBD3, ACBD4, ACBD5, ACBD6, ACBD7,
ACCS, ACD, ACE, ACER2, ACER3, ACHE, ACIN1, ACLY, ACO1, ACO2, ACOT13, ACOT7, ACOT8, ACOT9, ACOX1, ACOX3, ACOXL, ACP1, ACP2, ACP5, ACP6, ACSF2, ACSF3, ACSL1, ACSL3,
ACSL4, ACSL6, ACSM3, ACSS1, ACSS2, ACTA1, ACTA2, ACTB, ACTC1, ACTG1, ACTL10, ACTL6A, ACTL6B, ACTL9, ACTMAP, ACTN1, ACTN2, ACTN3, ACTN4, ACTR10, ACTR1A, ACTR1B, ACTR2, ACTR3, ACTR3B,
ACTR3C, ACTR5, ACTR6, ACTR8, ACVR1, ACVR1B, ACVR2A, ACVR2B, ACVRL1, ACY1, ACYP1, ACYP2, ADA, ADAD1, ADAM10, ADAM15, ADAM17, ADAM19, ADAM22, ADAM32, ADAM3A, ADAM9, ADAMTS1, ADAMTS10, ADAMTS14,
ADAMTS2, ADAMTS3, ADAMTS4, ADAMTS6, ADAMTS7, ADAMTS9, ADAMTS9-AS2, ADAMTSL2, ADAMTSL4, ADAMTSL5, ADAP1, ADAP2, ADAR, ADARB1, ADARB2, ADAT1, ADAT2, ADAT3, ADCK1, ADCK2, ADCK5, ADCY1, ADCY10, ADCY2, ADCY3,
ADCY4, ADCY5, ADCY9, ADD1, ADD2, ADGRA2, ADGRB2, ADGRB3, ADGRD1, ADGRD2, ADGRE2, ADGRE5, ADGRF3, ADGRG1, ADGRG3, ADGRG5, ADGRL1, ADGRV1, ADH5, ADHFE1, ADI1, ADIPOR1, ADIPOR2, ADIRF, ADISSP,
ADK, ADM, ADM2, ADM5, ADNP, ADNP2, ADO, ADORA1, ADORA2A-AS1, ADORA2B, ADPGK, ADPRH, ADPRHL1, ADPRM, ADPRS, ADRA2B, ADRA2C, ADRB2, ADRM1, ADSL, ADSS1, ADSS2, AEBP2, AEN, AFAP1,
AFDN, AFDN-DT, AFF1, AFF4, AFG1L, AFG2A, AFG2B, AFG3L2, AFMID, AFTPH, AGA, AGAP1, AGAP3, AGBL2, AGBL3, AGBL4, AGBL5, AGER, AGFG1, AGFG2, AGGF1, AGK, AGL, AGO1, AGO2,
AGO3, AGO4, AGPAT1, AGPAT2, AGPAT3, AGPAT5, AGPS, AGRN, AGTPBP1, AGTRAP, AHCTF1, AHCY, AHCYL1, AHCYL2, AHDC1, AHI1, AHI1-DT, AHNAK, AHNAK2, AHSA1, AHSA2P, AICDA, AIDA, AIF1L, AIFM1,
AIFM2, AIFM3, AIG1, AIMP1, AIMP2, AIP, AIRE, AIRIM, AJAP1, AJM1, AJUBA, AK1, AK2, AK3, AK4, AK7, AK8, AK9, AKAIN1, AKAP1, AKAP10, AKAP11, AKAP12, AKAP17A, AKAP5,
AKAP7, AKAP8, AKAP8L, AKAP9, AKIP1, AKIRIN1, AKIRIN2, AKR1A1, AKR1E2, AKR7A2, AKR7A2P1, AKT1, AKT1S1, AKT2, AKTIP, ALAD, ALAS1, ALCAM, ALDH16A1, ALDH18A1, ALDH1A2, ALDH1B1, ALDH1L2, ALDH2, ALDH3A2,
ALDH3B1, ALDH4A1, ALDH5A1, ALDH6A1, ALDH9A1, ALDOA, ALDOC, ALG1, ALG10B, ALG11, ALG12, ALG13, ALG2, ALG3, ALG5, ALG6, ALG8, ALG9, ALK, ALKAL2, ALKBH1, ALKBH2, ALKBH3, ALKBH4, ALKBH5,
ALKBH6, ALKBH7, ALLC, ALMS1, ALOX5, ALOXE3, ALPL, ALS2, ALS2CL, ALX4, ALYREF, AMACR, AMD1, AMDHD2, AMER1, AMER3, AMFR, AMH, AMHR2, AMIGO1, AMIGO2, AMIGO3, AMMECR1L, AMN, AMN1,
AMOT, AMOTL1, AMPD2, AMPD3, AMZ2, AMZ2P1, ANAPC1, ANAPC10, ANAPC11, ANAPC13, ANAPC15, ANAPC16, ANAPC2, ANAPC4, ANAPC5, ANAPC7, ANG, ANGEL1, ANGEL2, ANGPTL2, ANGPTL4, ANGPTL5, ANK1, ANKDD1A, ANKEF1,
ANKFY1, ANKH, ANKHD1, ANKHD1-EIF4EBP3, ANKIB1, ANKK1, ANKLE1, ANKMY2, ANKRA2, ANKRD10, ANKRD11, ANKRD12, ANKRD13A, ANKRD13B, ANKRD13C, ANKRD13C-DT, ANKRD13D, ANKRD16, ANKRD17, ANKRD18B, ANKRD18DP, ANKRD2, ANKRD23, ANKRD24, ANKRD26,
ANKRD27, ANKRD28, ANKRD29, ANKRD30BL, ANKRD31, ANKRD33, ANKRD33B, ANKRD34A, ANKRD35, ANKRD37, ANKRD39, ANKRD40, ANKRD42, ANKRD44, ANKRD45, ANKRD46, ANKRD49, ANKRD50, ANKRD52, ANKRD53, ANKRD54, ANKRD6, ANKRD63, ANKRD9, ANKS1A,
ANKS1B, ANKS3, ANKS6, ANKZF1, ANLN, ANO10, ANO6, ANO8, ANO9, ANP32A, ANP32B, ANP32E, ANPEP, ANTKMT, ANTXR1, ANTXR2, ANXA11, ANXA2, ANXA2R, ANXA3, ANXA4, ANXA5, ANXA6, ANXA7, AOPEP,
AOX1, AP1AR, AP1B1, AP1G1, AP1G2, AP1M1, AP1S1, AP1S2, AP1S3, AP2A1, AP2A2, AP2B1, AP2M1, AP2S1, AP3B1, AP3B2, AP3D1, AP3M1, AP3M2, AP3S1, AP3S2, AP4B1, AP4E1, AP4M1, AP4S1,
AP5M1, AP5S1, AP5Z1, APAF1, APBA1, APBA2, APBA3, APBB1, APBB2, APBB3, APC, APC2, APEH, APEX1, APEX2, APH1A, APH1B, API5, APIP, APLF, APLN, APLNR, APLP1, APLP2, APMAP,
APOA1, APOBEC3C, APOBR, APOC1, APOE, APOLD1, APOM, APOO, APP, APPBP2, APPL1, APPL2, APRT, APTX, AQP1, AQP10, AQP11, AQP3, AQP6, AQP8, AQR, ARAF, ARAP1, ARAP3, ARB2A,
ARC, ARCN1, AREL1, ARF1, ARF3, ARF4, ARF5, ARF6, ARFGAP1, ARFGAP2, ARFGAP3, ARFGEF1, ARFGEF2, ARFGEF3, ARFIP1, ARFIP2, ARFRP1, ARG2, ARGLU1, ARHGAP1, ARHGAP10, ARHGAP12, ARHGAP17, ARHGAP18, ARHGAP19,
ARHGAP19-SLIT1, ARHGAP21, ARHGAP22, ARHGAP23, ARHGAP26, ARHGAP27, ARHGAP29, ARHGAP33, ARHGAP4, ARHGAP40, ARHGAP42, ARHGAP44, ARHGAP45, ARHGAP5, ARHGAP5-AS1, ARHGDIA, ARHGEF1, ARHGEF10, ARHGEF10L, ARHGEF11, ARHGEF12, ARHGEF16, ARHGEF17, ARHGEF18, ARHGEF2,
ARHGEF25, ARHGEF26, ARHGEF26-AS1, ARHGEF3, ARHGEF37, ARHGEF39, ARHGEF4, ARHGEF40, ARID1A, ARID1B, ARID2, ARID3A, ARID3B, ARID3C, ARID4A, ARID4B, ARID5A, ARIH1, ARIH2, ARIH2OS, ARK2N, ARL1, ARL13B, ARL14EP, ARL15,
ARL16, ARL2, ARL2-SNX15, ARL2BP, ARL3, ARL4A, ARL4C, ARL4D, ARL5A, ARL5B, ARL6, ARL6IP1, ARL6IP4, ARL6IP5, ARL6IP6, ARL8A, ARL8B, ARL9, ARMC1, ARMC10, ARMC2, ARMC3, ARMC5, ARMC6, ARMC7,
ARMC8, ARMC9, ARMH1, ARMH3, ARMH4, ARNT, ARPC1A, ARPC1B, ARPC2, ARPC3, ARPC4, ARPC4-TTLL3, ARPC5, ARPC5L, ARPP19, ARRB1, ARRB2, ARRDC1, ARRDC1-AS1, ARRDC2, ARRDC3, ARRDC4, ARSB, ARSJ, ARSK,
ART4, ART5, ARTN, ARV1, ARVCF, ARX, ASAH1, ASAH2B, ASAP1, ASAP2, ASAP3, ASB1, ASB13, ASB16-AS1, ASB3, ASB6, ASB7, ASB8, ASCC1, ASCC2, ASCC3, ASCL1, ASCL2, ASCL4, ASF1A,
ASF1B, ASH1L, ASH2L, ASIC1, ASIC3, ASIC4, ASL, ASMTL-AS1, ASNS, ASNSD1, ASPDH, ASPH, ASPHD1, ASPM, ASPNAT, ASPSCR1, ASRGL1, ASS1, ASTE1, ASXL1, ASXL2, ASZ1, ATAD1, ATAD2, ATAD2B,
ATAD3A, ATAD3B, ATAD5, ATE1, ATF1, ATF2, ATF4, ATF5, ATF6, ATF6B, ATF7, ATF7IP, ATF7IP2, ATG10, ATG101, ATG12, ATG13, ATG14, ATG16L1, ATG16L2, ATG2A, ATG2B, ATG3, ATG4A, ATG4B,
ATG4C, ATG4D, ATG5, ATG7, ATG9A, ATIC, ATL1, ATL2, ATL3, ATM, ATMIN, ATN1, ATOH7, ATOH8, ATOSA, ATOSB, ATOX1, ATP10A, ATP10D, ATP11A, ATP11B, ATP12A, ATP13A1, ATP13A2, ATP1A1,
ATP1A1-AS1, ATP1A3, ATP1A4, ATP1B1, ATP1B2, ATP1B3, ATP2A1, ATP2A2, ATP2A3, ATP2C1, ATP2C2, ATP4A, ATP5F1A, ATP5F1B, ATP5F1C, ATP5F1D, ATP5F1E, ATP5IF1, ATP5MC1, ATP5MC2, ATP5MC3, ATP5ME, ATP5MF, ATP5MF-PTCD1, ATP5MG,
ATP5MJ, ATP5PB, ATP5PD, ATP5PF, ATP5PO, ATP6AP1, ATP6AP2, ATP6V0A1, ATP6V0A2, ATP6V0B, ATP6V0C, ATP6V0CP3, ATP6V0D1, ATP6V0E1, ATP6V0E2, ATP6V1A, ATP6V1B2, ATP6V1C1, ATP6V1D, ATP6V1E1, ATP6V1F, ATP6V1G1, ATP6V1G2, ATP6V1H, ATP7A,
ATP7B, ATP8A1, ATP8A2, ATP8B1, ATP8B2, ATP8B3, ATP9B, ATPAF1, ATPAF2, ATPSCKMT, ATR, ATRAID, ATRIP, ATRN, ATXN1, ATXN10, ATXN1L, ATXN2, ATXN2L, ATXN3, ATXN7, ATXN7L1, ATXN7L2, ATXN7L3, ATXN7L3B,
AUH, AUNIP, AUP1, AURKA, AURKAIP1, AURKB, AURKC, AUTS2, AVEN, AVL9, AVPI1, AVPR1B, AVPR2, AXDND1, AXIN1, AXIN2, AXL, AZI2, AZIN1, AZIN2, B2M, B3GALNT2, B3GALT4, B3GALT6, B3GAT2,
B3GAT3, B3GLCT, B3GNT1, B3GNT2, B3GNT3, B3GNT4, B3GNT5, B3GNT8, B3GNT9, B4GALNT1, B4GALNT4, B4GALT1, B4GALT2, B4GALT3, B4GALT4, B4GALT5, B4GALT6, B4GALT7, B9D1, B9D2, BABAM2, BACC1, BACE2, BACH2, BAD,
BAG1, BAG2, BAG3, BAG4, BAG5, BAGE, BAGE2, BAGE3, BAGE4, BAGE5, BAHCC1, BAHD1, BAIAP2, BAIAP2L1, BAIAP3, BAK1, BAMBI, BANF1, BANK1, BANP, BAP1, BARD1, BARHL1, BARHL2, BARX2,
BASP1P1, BATF3, BAX, BAZ1A, BAZ1B, BAZ2A, BAZ2B, BBC3, BBIP1, BBLN, BBOF1, BBS1, BBS10, BBS12, BBS2, BBS4, BBS5, BBS7, BBS9, BBX, BCAM, BCAP29, BCAP31, BCAR3, BCAS2,
BCAS3, BCAS4, BCAT1, BCAT2, BCCIP, BCDIN3D, BCKDHA, BCKDHB, BCKDK, BCL10, BCL11A, BCL2, BCL2L1, BCL2L11, BCL2L12, BCL2L13, BCL2L2, BCL2L2-PABPN1, BCL3, BCL6, BCL6B, BCL7A, BCL7B, BCL7C, BCL9L,
BCLAF1, BCOR, BCR, BCRP2, BCS1L, BDNF-AS, BDP1, BECN1, BEND3, BEND6, BEST1, BEST4, BET1, BET1L, BEX2, BEX4, BFAR, BHLHA15, BHLHE40, BHLHE41, BICD1, BICD2, BICDL1, BICDL2, BICRA,
BID, BIK, BIN1, BIN3, BIRC2, BIRC3, BIRC5, BIRC6, BIRC7, BIVM, BKGD, BLCAP, BLM, BLMH, BLOC1S1, BLOC1S1-RDH5, BLOC1S2, BLOC1S3, BLOC1S4, BLOC1S5, BLOC1S5-TXNDC5, BLOC1S6, BLTP2, BLVRA, BLVRB,
BLZF1, BMAL1, BMERB1, BMF, BMI1, BMP1, BMP2K, BMP6, BMP8A, BMP8B, BMPR1A, BMPR2, BMS1, BMS1P4, BNIP1, BNIP2, BNIP3, BNIP3L, BOD1, BOD1L1, BOK, BOK-AS1, BOLA1, BOLA3, BOLA3-DT,
BOP1, BORA, BORCS5, BORCS6, BORCS7, BORCS7-ASMT, BORCS8, BORCS8-MEF2B, BPGM, BPHL, BPI, BPNT2, BPTF, BRAF, BRAP, BRAT1, BRCA1, BRCA2, BRCC3, BRD1, BRD10, BRD3, BRD3OS, BRD4, BRD7,
BRD8, BRD9, BRF1, BRF2, BRI3, BRI3BP, BRICD5, BRIP1, BRIX1, BRK1, BRME1, BRMS1, BRMS1L, BROX, BRPF1, BRPF3, BRSK2, BRWD1, BRWD1-AS1, BSDC1, BSG, BSN, BSN-DT, BSND, BSPRY,
BST2, BTAF1, BTBD1, BTBD10, BTBD17, BTBD19, BTBD2, BTBD3, BTBD7, BTBD8, BTBD9, BTD, BTF3, BTF3L4, BTG1, BTG2, BTG3, BTG4, BTK, BTN2A1, BTN2A3P, BTRC, BUB1, BUB1B, BUB3,
BUD13, BUD31, BYSL, BZW1, BZW2, C10orf53, C10orf71, C10orf88, C10orf95, C11orf21, C11orf24, C11ORF48, C11orf58, C11orf65, C11orf68, C11orf71, C11orf91, C11orf96, C12orf43, C12orf56, C12orf57, C12orf60, C12orf75, C14orf119, C14orf180,
C14orf39, C14orf93, C15orf40, C15orf61, C16orf46, C16orf54, C16orf86, C16orf95, C17orf100, C17orf58, C17orf75, C18ORF21, C18orf32, C18orf54, C19orf12, C19orf25, C19orf33, C19orf44, C19orf47, C19orf48P, C19orf53, C19orf73, C1D, C1GALT1, C1GALT1C1,
C1orf122, C1orf159, C1orf174, C1orf198, C1orf21, C1orf216, C1orf220, C1orf35, C1orf50, C1orf52, C1orf53, C1orf56, C1orf74, C1QBP, C1QL1, C1QL4, C1QTNF2, C1QTNF8, C1RL, C1RL-AS1, C20orf144, C20orf203, C20orf204, C20orf96, C21orf58,
C21orf91, C22orf15, C22orf23, C22orf39, C22orf46P, C2CD2, C2CD2L, C2CD3, C2CD4A, C2CD4B, C2CD5, C2orf15, C2orf42, C2orf68, C2orf69, C2orf72, C2orf76, C2orf81, C3, C3AR1, C3orf18, C3orf38, C3orf52, C3orf70, C3orf80,
C4orf33, C4orf36, C4orf46, C5AR2, C5orf15, C5orf22, C5orf24, C5orf34, C5orf63, C6orf120, C6orf52, C6orf62, C6orf89, C7orf25, C8G, C8orf44, C8orf44-SGK3, C8orf58, C8orf76, C8orf82, C9orf163, C9orf40, C9orf43, C9orf50, C9orf72,
C9orf78, C9orf85, CA1, CA11, CA12, CA13, CA14, CA2, CA5B, CA5BP1, CA7, CA8, CAAP1, CAB39, CAB39L, CABIN1, CABLES1, CABLES2, CABP1, CACFD1, CACNA1G, CACNA1S, CACNA2D2, CACNA2D3, CACNA2D4,
CACNB1, CACNB3, CACNB4, CACNG3, CACNG4, CACNG7, CACTIN, CACTIN-AS1, CACUL1, CACYBP, CAD, CADM1, CADM4, CADPS2, CAGE1, CAHM, CALB1, CALB2, CALCOCO1, CALCOCO2, CALHM3, CALM1, CALM2, CALM3, CALR,
CALR3, CALU, CAMK1, CAMK1D, CAMK2G, CAMK2N1, CAMK2N2, CAMK4, CAMKK1, CAMKK2, CAMKMT, CAMKV, CAMLG, CAMSAP1, CAMSAP2, CAMSAP3, CAMTA1, CAMTA2, CAND1, CAND2, CANT1, CANX, CAP1, CAPG, CAPN1,
CAPN10, CAPN15, CAPN2, CAPN5, CAPN7, CAPNS1, CAPRIN1, CAPRIN2, CAPS, CAPS2, CAPZA1, CAPZA2, CAPZB, CARD10, CARD11, CARD19, CARD9, CARF, CARHSP1, CARINH, CARM1, CARMIL1, CARMIL2, CARMIL3, CARNMT1,
CARS1, CARS2, CASC2, CASC3, CASD1, CASK, CASKIN1, CASKIN2, CASP10, CASP2, CASP3, CASP6, CASP7, CASP8, CASP8AP2, CASP9, CASS4, CAST, CASTOR1, CASTOR2, CASTOR3P, CASZ1, CAT, CATSPER2P1, CATSPERD,
CATSPERG, CATSPERZ, CAV1, CAV2, CAVIN1, CAVIN2, CAVIN3, CBARP, CBFA2T2, CBFA2T3, CBFB, CBL, CBLB, CBLC, CBLL1, CBLN1, CBLN2, CBLN3, CBR1, CBR4, CBS, CBX1, CBX2, CBX3, CBX3P2,
CBX4, CBX5, CBX6, CBX7, CBX8, CBY1, CC2D1A, CC2D1B, CC2D2B, CCAR1, CCAR2, CCBE1, CCDC102A, CCDC102B, CCDC106, CCDC107, CCDC110, CCDC112, CCDC116, CCDC117, CCDC12, CCDC121, CCDC124, CCDC126, CCDC127,
CCDC13, CCDC134, CCDC136, CCDC137, CCDC138, CCDC14, CCDC142, CCDC148, CCDC15, CCDC150, CCDC154, CCDC157, CCDC159, CCDC163, CCDC167, CCDC169, CCDC169-SOHLH2, CCDC17, CCDC171, CCDC175, CCDC18, CCDC180, CCDC184, CCDC185, CCDC186,
CCDC191, CCDC22, CCDC24, CCDC25, CCDC28A, CCDC28B, CCDC32, CCDC34, CCDC40, CCDC42, CCDC43, CCDC47, CCDC50, CCDC51, CCDC57, CCDC59, CCDC6, CCDC61, CCDC63, CCDC66, CCDC68, CCDC69, CCDC7, CCDC71, CCDC71L,
CCDC77, CCDC78, CCDC8, CCDC82, CCDC83, CCDC85A, CCDC85B, CCDC85C, CCDC86, CCDC87, CCDC88A, CCDC88B, CCDC88C, CCDC9, CCDC90B, CCDC92, CCDC93, CCDC97, CCDC9B, CCL24, CCM2, CCN1, CCNA2, CCNB1, CCNB2,
CCNC, CCND1, CCND2, CCND3, CCNDBP1, CCNE1, CCNE2, CCNF, CCNG1, CCNG2, CCNH, CCNI, CCNJ, CCNJL, CCNK, CCNL1, CCNL2, CCNO, CCNQ, CCNT1, CCNT2, CCNYL1, CCP110, CCPG1, CCR10,
CCRL2, CCS, CCSAP, CCSER2, CCT2, CCT3, CCT4, CCT5, CCT6A, CCT6A2P, CCT6A3P, CCT6B, CCT7, CCT8, CD109, CD151, CD160, CD164, CD164L2, CD247, CD248, CD274, CD276, CD2AP, CD2BP2,
CD300LG, CD302, CD320, CD33, CD40, CD44, CD46, CD47, CD52, CD55, CD58, CD59, CD63, CD69, CD7, CD70, CD72, CD79A, CD81, CD82, CD83, CD8A, CD93, CD99L2, CD99P1,
CDA, CDADC1, CDAN1, CDC123, CDC14A, CDC14B, CDC20, CDC20B, CDC23, CDC25A, CDC25B, CDC25C, CDC26, CDC27, CDC34, CDC37, CDC37L1, CDC40, CDC42, CDC42BPA, CDC42BPB, CDC42BPG, CDC42EP1, CDC42EP2, CDC42EP3,
CDC42EP4, CDC42EP5, CDC42SE1, CDC42SE2, CDC45, CDC5L, CDC6, CDC7, CDC73, CDCA2, CDCA3, CDCA4, CDCA5, CDCA7, CDCA7L, CDCA8, CDCP1, CDH1, CDH15, CDH23, CDH24, CDHR1, CDHR2, CDIN1, CDIPT,
CDK1, CDK10, CDK11A, CDK11B, CDK12, CDK13, CDK16, CDK17, CDK19, CDK2, CDK20, CDK2AP1, CDK2AP2, CDK3, CDK4, CDK5, CDK5R1, CDK5R2, CDK5RAP1, CDK5RAP2, CDK5RAP3, CDK6, CDK7, CDK8, CDK9,
CDKL1, CDKL2, CDKL3, CDKL5, CDKN1B, CDKN1C, CDKN2AIP, CDKN2C, CDKN2D, CDKN3, CDNF, CDON, CDPF1, CDR2, CDR2L, CDRT15P3, CDS1, CDS2, CDT1, CDV3, CEACAM5, CEBPA, CEBPB, CEBPD, CEBPE,
CEBPG, CEBPZ, CELA2B, CELF1, CELF3, CELF5, CELF6, CELSR2, CELSR3, CEMIP, CEMP1, CENATAC, CEND1, CENPA, CENPB, CENPC, CENPE, CENPF, CENPH, CENPI, CENPK, CENPL, CENPM, CENPN, CENPO,
CENPP, CENPQ, CENPS, CENPS-CORT, CENPT, CENPU, CENPV, CENPW, CEP104, CEP112, CEP120, CEP126, CEP128, CEP131, CEP135, CEP152, CEP162, CEP164, CEP170, CEP170B, CEP19, CEP192, CEP20, CEP250, CEP290,
CEP295, CEP350, CEP41, CEP43, CEP44, CEP55, CEP57, CEP57L1, CEP63, CEP68, CEP70, CEP72, CEP76, CEP78, CEP83, CEP85, CEP85L, CEP89, CEP95, CEP97, CEPT1, CERCAM, CERK, CERS1, CERS2,
CERS4, CERS5, CERS6, CERT1, CES2, CETN1, CETN2, CETN3, CETN4P, CETP, CFAP119, CFAP144, CFAP157, CFAP161, CFAP184, CFAP20, CFAP206, CFAP20DC, CFAP210, CFAP221, CFAP263, CFAP276, CFAP298, CFAP299, CFAP36,
CFAP410, CFAP418, CFAP43, CFAP45, CFAP52, CFAP53, CFAP57, CFAP58, CFAP61, CFAP68, CFAP69, CFAP70, CFAP74, CFAP77, CFAP97, CFAP97D1, CFD, CFDP1, CFL1, CFL1P1, CFL2, CFLAR, CGB7, CGGBP1, CGN,
CGRRF1, CHAC1, CHAC2, CHAD, CHADL, CHAF1A, CHAF1B, CHAT, CHCHD1, CHCHD10, CHCHD2, CHCHD3, CHCHD4, CHCHD5, CHCHD6, CHCHD7, CHD1L, CHD3, CHD4, CHD6, CHD7, CHD8, CHD9, CHDH, CHEK1,
CHEK2, CHERP, CHGA, CHGB, CHIC2, CHKA, CHLSN, CHM, CHMP1A, CHMP1B, CHMP2B, CHMP3, CHMP4A, CHMP4B, CHMP4C, CHMP5, CHMP6, CHN1, CHORDC1, CHP1, CHP2, CHPF, CHPF2, CHPT1, CHRAC1,
CHRD, CHRM1, CHRNA4, CHRNA5, CHRNB1, CHRNB2, CHRNB4, CHST1, CHST10, CHST11, CHST12, CHST13, CHST14, CHST2, CHST3, CHST6, CHST8, CHSY1, CHTF18, CHTF8, CHTOP, CHUK, CHURC1, CHURC1-FNTB, CIAO1,
CIAO2A, CIAO2B, CIAO3, CIAPIN1, CIB1, CIB2, CIBAR1, CIBAR1-DT, CIBAR2, CIC, CIDECP1, CILK1, CILP, CIMAP1B, CIMAP2, CIMAP3, CIMIP2A, CIMIP5, CIMIP6, CINP, CIP2A, CIPC, CIRBP, CIRBP-AS1, CIRSR,
CISD1, CISD2, CISD3, CISH, CIT, CITED1, CITED2, CITED4, CIZ1, CKAP2, CKAP2L, CKAP4, CKAP5, CKB, CKLF, CKLF-CMTM1, CKMT2, CKS1B, CKS2, CLASP1, CLASP2, CLASRP, CLBA1, CLCC1, CLCF1,
CLCN2, CLCN3, CLCN4, CLCN5, CLCN6, CLCN7, CLDN12, CLDN15, CLDN23, CLDN3, CLDN5, CLDN6, CLDN9, CLDND1, CLDND2, CLEC11A, CLEC16A, CLEC4GP1, CLGN, CLHC1, CLIC2, CLIC3, CLIC4, CLIC6, CLINT1,
CLIP1, CLIP2, CLIP3, CLIP4, CLK1, CLK2, CLK4, CLMB, CLMN, CLN3, CLN5, CLN6, CLN8, CLNS1A, CLOCK, CLP1, CLPB, CLPP, CLPSL2, CLPTM1, CLPTM1L, CLPX, CLSPN, CLSTN1, CLSTN3,
CLTA, CLTB, CLTC, CLTCL1, CLU, CLUH, CLUHP3, CLUL1, CLYBL, CMAS, CMBL, CMC1, CMC2, CMC4, CMIP, CMKLR1, CMPK1, CMPK2, CMSS1, CMTM1, CMTM3, CMTM4, CMTM6, CMTM7, CMTR1,
CMTR2, CNBP, CNDP2, CNEP1R1, CNIH1, CNIH2, CNIH4, CNKSR3, CNMD, CNN1, CNN2, CNNM2, CNNM3, CNNM4, CNOT1, CNOT10, CNOT11, CNOT2, CNOT3, CNOT4, CNOT6, CNOT6L, CNOT7, CNOT8, CNOT9,
CNP, CNPPD1, CNPY1, CNPY2, CNPY3, CNPY4, CNR1, CNRIP1, CNST, CNTD1, CNTFR, CNTN5, CNTNAP2, CNTROB, COA1, COA3, COA4, COA5, COA6, COA7, COA8, COASY, COBL, COBLL1, COCH,
COG1, COG2, COG3, COG4, COG5, COG6, COG7, COG8, COIL, COL14A1, COL15A1, COL16A1, COL18A1, COL19A1, COL1A1, COL20A1, COL23A1, COL26A1, COL27A1, COL4A1, COL4A2, COL6A1, COL6A2, COL6A4P1, COL6A5,
COL8A2, COL9A2, COLCA1, COLEC11, COLEC12, COLGALT1, COLGALT2, COMMD1, COMMD10, COMMD2, COMMD3, COMMD3-BMI1, COMMD4, COMMD6, COMMD7, COMMD8, COMMD9, COMT, COMTD1, COP1, COPA, COPB1, COPB2, COPE, COPG1,
COPG2, COPRS, COPS2, COPS3, COPS4, COPS6, COPS7A, COPS7B, COPS8, COPS9, COPZ1, COPZ2, COQ10A, COQ10B, COQ2, COQ3, COQ4, COQ5, COQ6, COQ7, COQ8A, COQ8B, COQ9, CORIN, CORO1A,
CORO1B, CORO1C, CORO2A, CORO6, CORO7, CORO7-PAM16, COTL1, COX10, COX11, COX14, COX15, COX17, COX18, COX19, COX20, COX4I1, COX4I2, COX5A, COX5B, COX6A1, COX6B1, COX6B2, COX6C, COX7A2L, COX7C,
COX8A, COXFA4, COXFA4L2, COXFA4L3, CPA1, CPAP, CPD, CPEB1, CPEB2, CPEB3, CPEB4, CPED1, CPLANE1, CPLANE2, CPLX1, CPLX2, CPNE1, CPNE2, CPNE3, CPNE4, CPNE5, CPNE7, CPNE8, CPNE9, CPOX,
CPPED1, CPQ, CPS1, CPSF1, CPSF2, CPSF3, CPSF4, CPSF6, CPSF7, CPT1A, CPT1C, CPT2, CPTP, CPXM1, CPZ, CR1, CR1L, CR2, CRABP2, CRACDL, CRACR2A, CRACR2B, CRADD, CRAMP1, CRAT,
CRB2, CRB3, CRBN, CRCP, CREB1, CREB3, CREB3L1, CREB3L2, CREB3L3, CREB3L4, CREBBP, CREBL2, CREBRF, CREBZF, CREG1, CREG2, CRELD1, CRELD2, CREM, CRH, CRIM1, CRIP1, CRIP2, CRIP3, CRIPT,
CRISPLD2, CRK, CRKL, CRLF3, CRLS1, CRNDE, CROCCP2, CROT, CRPPA, CRTAP, CRTC1, CRTC2, CRTC3, CRY1, CRY2, CRYAA, CRYAB, CRYBB1, CRYBB2P1, CRYBG1, CRYGS, CRYL1, CRYM, CRYZ, CRYZL1,
CS, CSAD, CSDE1, CSE1L, CSF1, CSGALNACT2, CSK, CSKMT, CSNK1A1, CSNK1D, CSNK1E, CSNK1G1, CSNK1G2, CSNK1G3, CSNK2A1, CSNK2A2, CSPG4, CSPG5, CSPP1, CSRNP1, CSRNP2, CSRP1, CSRP2, CST3, CST6,
CSTB, CSTF1, CSTF2, CSTF3, CT62, CTBP1, CTBP1-DT, CTBP2, CTBS, CTC1, CTCF, CTCFL, CTDNEP1, CTDP1, CTDSP1, CTDSP2, CTDSPL, CTDSPL2, CTF1, CTH, CTHRC1, CTIF, CTNNA1, CTNNA2, CTNNAL1,
CTNNB1, CTNNBIP1, CTNNBL1, CTNND1, CTNS, CTPS1, CTPS2, CTR9, CTSA, CTSB, CTSC, CTSD, CTSF, CTSH, CTSL, CTSV, CTSZ, CTTN, CTTNBP2, CTTNBP2NL, CTU1, CTU2, CTXN1, CUEDC2, CUL1,
CUL2, CUL3, CUL4A, CUL5, CUL7, CUL9, CUTA, CUTC, CUX1, CWC15, CWC22, CWC25, CWF19L1, CXADR, CXCL1, CXCL12, CXCL16, CXCL2, CXCL3, CXCL8, CXCR3, CXCR4, CXorf38, CXorf58, CXXC1,
CXXC4, CXXC5, CYB561, CYB561A3, CYB561D1, CYB561D2, CYB5A, CYB5D1, CYB5D2, CYB5R1, CYB5R2, CYB5R3, CYB5R4, CYB5R5, CYBA, CYBC1, CYBRD1, CYC1, CYCS, CYFIP1, CYFIP2, CYLD, CYP1A1, CYP20A1, CYP26A1,
CYP26C1, CYP27B1, CYP2D6, CYP2J2, CYP2R1, CYP2S1, CYP2U1, CYP39A1, CYP3A5, CYP46A1, CYP4F3, CYP4V2, CYP51A1, CYREN, CYRIA, CYRIB, CYS1, CYSRT1, CYSTM1, CYTH1, CYTH2, CYTH3, CYTH4, CZIB, D2HGDH,
DAAM1, DAAM2, DAB2, DACT3, DAD1, DAG1, DAGLA, DAGLB, DALRD3, DANCR, DAP, DAP3, DAPK1, DAPK2, DAPK3, DARS1, DARS2, DAZAP1, DAZAP2, DBF4, DBI, DBIL5P, DBN1, DBNDD2, DBNL,
DBP, DBR1, DBT, DCAF10, DCAF11, DCAF12, DCAF13, DCAF15, DCAF16, DCAF17, DCAF4, DCAF5, DCAF6, DCAF7, DCAF8, DCAKD, DCBLD1, DCBLD2, DCDC1, DCHS2, DCK, DCLRE1A, DCLRE1B, DCLRE1C, DCP1A,
DCP1B, DCP2, DCPH1, DCPS, DCTD, DCTN1, DCTN2, DCTN4, DCTN5, DCTN6, DCTPP1, DCUN1D1, DCUN1D2, DCUN1D3, DCUN1D4, DCUN1D5, DCXR, DDA1, DDAH1, DDAH2, DDB1, DDB2, DDHD1, DDHD2, DDI2,
DDIAS, DDIT3, DDIT4, DDN, DDOST, DDRGK1, DDX1, DDX10, DDX11, DDX17, DDX18, DDX19A, DDX19B, DDX20, DDX21, DDX23, DDX24, DDX25, DDX28, DDX31, DDX39A, DDX39B, DDX3X, DDX4, DDX41,
DDX42, DDX46, DDX47, DDX49, DDX5, DDX50, DDX51, DDX52, DDX54, DDX55, DDX56, DDX59, DDX6, DDX60L, DEAF1, DECR1, DECR2, DEDD, DEDD2, DEF6, DEGS1, DEK, DELE1, DENND10, DENND10P1,
DENND11, DENND1A, DENND1B, DENND1C, DENND2B, DENND2C, DENND3, DENND4A, DENND4B, DENND5A, DENND5B, DENND6A, DENND6B, DENR, DEPDC1, DEPDC1B, DEPDC4, DEPDC5, DEPDC7, DEPP1, DEPTOR, DERA, DERL1, DERL2, DERL3,
DES, DESI1, DESI2, DET1, DEUP1, DEXI, DFFA, DFFB, DGAT1, DGAT2, DGCR2, DGCR5, DGCR6, DGCR6L, DGCR8, DGKD, DGKE, DGKH, DGKQ, DGKZ, DGLUCY, DGUOK, DHCR24, DHCR7, DHDDS,
DHDH, DHFR, DHFR2, DHH, DHODH, DHPS, DHRS1, DHRS11, DHRS12, DHRS13, DHRS3, DHRS4, DHRS4-AS1, DHRS7, DHRS7B, DHRSX, DHTKD1, DHX15, DHX29, DHX30, DHX33, DHX34, DHX35, DHX36, DHX37,
DHX40, DHX57, DHX8, DHX9, DIABLO, DIAPH1, DIAPH3, DICER1, DICER1-AS1, DIDO1, DIMT1, DIP2A, DIP2B, DIPK1A, DIPK1B, DIPK2A, DIRAS1, DIRC3, DIS3, DIS3L, DIS3L2, DISC1, DISP1, DISP2, DISP3,
DIXDC1, DKC1, DKFZP434A062, DKK3, DKKL1, DLAT, DLD, DLEC1, DLEU1, DLEU2, DLG1, DLG2, DLG4, DLG5, DLGAP5, DLK2, DLL3, DLL4, DLST, DLX1, DLX2, DLX3, DLX4, DMAC2, DMAC2L,
DMAP1, DMBX1, DMC1, DMPK, DMRTA2, DMRTB1, DMTF1, DMWD, DMXL1, DMXL2, DNA2, DNAAF1, DNAAF19, DNAAF2, DNAAF3, DNAAF5, DNAAF6, DNAAF8, DNAAF9, DNAH1, DNAH10, DNAH11, DNAH14, DNAH3, DNAH6,
DNAH7, DNAH8, DNAH9, DNAI1, DNAI2, DNAI7, DNAJA1, DNAJA2, DNAJA3, DNAJB1, DNAJB11, DNAJB12, DNAJB14, DNAJB2, DNAJB4, DNAJB5, DNAJB6, DNAJB9, DNAJC1, DNAJC10, DNAJC11, DNAJC13, DNAJC14, DNAJC16, DNAJC17,
DNAJC18, DNAJC19, DNAJC2, DNAJC21, DNAJC22, DNAJC24, DNAJC25, DNAJC25-GNG10, DNAJC27, DNAJC27-AS1, DNAJC28, DNAJC3, DNAJC30, DNAJC4, DNAJC5, DNAJC6, DNAJC7, DNAJC8, DNAJC9, DNAJC9-AS1, DNAL1, DNAL4, DNALI1, DNASE1, DNASE1L1

Link: http://www.ncbi.nlm.nih.gov/gene/9324
